Organism: Homo sapiens
Source: ChEA3 tissue library, endocrine glands
Content: genes co-expressed with the factor in samples of this tissue

Co-expressed genes (300):
IQGAP1, WWC2, SCAF8, TRAPPC10, PIK3R4, TRRAP, RANBP2, WAPL, GTF3C1, CREBBP, DYNC1H1, DMXL1, TRIP12, KDM4C, ZNF782, ARHGEF34P, LRP6, AFDN, TMPPE, KDM3B, MTMR3, SETX, SPTAN1, ATXN1, TP53BP1,
COPA, CHD8, HIPK1, PI4KA, ZNF592, CLIP4, PRRC2B, PCM1, PALS1, PPP4R1, RYK, FHIP1A, CEP350, MON2, USP32, SON, PHF8, DIDO1, PRKCI, LRBA, USP9X, WDFY3, NONOP2, HECTD1, CLEC16A,
PUM2, GOLGA4, RELCH, CNOT1, ZFYVE9, AFF1, SPEN, KIF13A, GOLGB1, MDN1, SYNJ1, KMT2C, UTRN, PDS5A, NF1, ATP11B, MPDZ, GTF2I, NCKAP1, CHD6, ALMS1, CTNNA1, RBFOX2, WDR35, VPS13D,
REST, DENND4C, DDX31, KDM6A, RABGAP1, CAPN7, TPR, ERCC6, SCAF11, SLK, ARHGEF12, ATXN1L, PPP6R3, SP3, ZNF84, GPR75, ITSN2, FER, FAM199X, AFTPH, ATE1, ZNF148, HECTD4, MACF1, CDK13,
PATJ, HIVEP2, CABIN1, DNAJC3, GPR107, ZDHHC2, KMT2A, OMG, HUWE1, USP34, TRAK1, KTN1, PIK3C2A, ARFGEF1, PTPN13, MECP2, ZNF214, FNDC3A, FCHO2, PHF2, RALGAPB, TASP1, TASOR2, MAP3K4, GPD2,
ATP8B1, BIRC6, EP300, MFHAS1, TMEM248, NFXL1, TNKS, RBM33, SART3, GPBP1L1, ARID1B, PDCD6IP, CTDP1, RAF1, ERBIN, SACK1B, NUP98, STAT3, VEZF1, DYRK1A, CMTM4, NPHP4, DOCK1, LARP1B, EEF2,
KIAA1671, TLE3, PPIP5K1, PCDHGB3, PRDM10, INO80, NR3C2, ADAR, BLTP1, ITPR3, SHOC2, GFPT1, UBE3A, ZNF41, NUMB, DDX17, TMEM131, NBR1, ATP9A, HNRNPLL, SMG1P3, CPLANE1, AAGAB, UBR3, CAMSAP2,
ARHGAP35, CTC-493P15.2, CLTC, PTPN21, FBXL3, STT3B, GLIS3, NOTCH2, ARHGEF5, MTR, ZDHHC23, KANSL1, ZNF649, ANKRD17, RP11-12J10.3, APP, WAC, ITGB3, NCOR1, SP1, SEC16A, SIK3, HTR1DP1, ZNF132, USP24,
VPS13C, DOP1A, SPG11, CEP70, LCA5, FMR1, FLNB, LRRC1, AC011330.5, SPAG9, RAPGEF2, TCF12, GATAD2B, RALGAPA2, KIAA0753, BRWD3, SGMS2, EDEM1, RAB3GAP2, ALDH18A1, UTP14C, RNF38, MARCHF7, AP000769.1, VPS13B,
RNF169, BICRAL, PIK3CB, BTBD1, SMG1, OGA, AC006994.1, ZNF740, MTMR1, SETBP1, EXOC8, HEG1, ZBTB33, CBX5, ZNF507, ZHX2, DLG1, MARF1, SLC68A2P, DOCK3, SPTLC3, DNAJC10, RGL4, EXOC7, PTPRJ,
FAM13B, PARP14, LYST, SMAD4, LRP11, CHMP4BP1, XXBAC-B562F10.11, ZNF772, AC005042.2, NBPF10, JMJD1C, SMCHD1, ASAP2, TOP2B, FAM168A, NFAT5, RP11-476C8.2, AF131215.1, NBAS, ARFGEF2, CCDC91, RALGAPA1, EFR3A, TMTC2, CDKL2,
MYOF, NIPBL, PREPL, AC026348.1, RP5-1041C10.3, SIPA1L2, PTPRG, CUX1, CDK14, GBF1, DDX10P1, ASH1L, FAT4, AC002400.1, ZBTB26, ERC1, SND1, MED13, DIS3, FZD6, SF3B1, SH3BGRL2, TMEM178B, GTF3C4, TET2

Transcription factor: TCF20 (transcription factor 20)
